GO term: RNA polymerase III type 1 promoter sequence-specific DNA binding
Species: Xenopus tropicalis
Database: Gene Ontology annotations
Description: Binding to a sequence of DNA that is a part of a type 1 promoter that controls transcription by RNA polymerase III. Type 1 promoters are found in 5S rRNA genes, downstream of the transcription start site within the sequence of the mature RNA, and require TFIIIA for recognition.
Identifier: GO:0001002
Parent terms: is a RNA polymerase III cis-regulatory region sequence-specific DNA binding; is a 5S rDNA binding
Aspect: molecular function
Evidence codes: IBA biological aspect of ancestor

Genes annotated directly (1):
- gtf3c2 (general transcription factor IIIC subunit 2): contributes to, IBA
